Organism: Synechococcus elongatus PCC 7942
Source: iModulonDB, dataset elprecise300
Method: independent component analysis of an RNA expression compendium
Expression variance explained: 0.20%

Member genes:
- Synpcc7942_0557
- Synpcc7942_0721
- Synpcc7942_0765
- Synpcc7942_1543
- Synpcc7942_1654

iModulon: SG_9 iModulon
Category: single_gene
